cellular response to prostaglandin D stimulus
Homo sapiens, Gene Ontology annotations

Any process that results in a change in state or activity of a cell (in terms of movement, secretion, enzyme production, gene expression, etc.) as a result of a prostagladin D stimulus.

Identifier: GO:0071799
Parent terms: is a cellular response to prostaglandin stimulus; is a response to prostaglandin D; is a cellular response to alcohol; is a cellular response to ketone
Aspect: biological process
Evidence codes: IDA direct assay; IMP mutant phenotype; TAS traceable author statement

Genes annotated directly (6):
- PTGDR2 (prostaglandin D2 receptor 2): involved in, TAS PMID:20959461
- PTGFR (prostaglandin F receptor): involved in, IMP (occurs in epithelial cell of prostate) PMID:18508192
- PTGDR (prostaglandin D2 receptor): involved in, IDA PMID:20959461
- AKR1C2 (aldo-keto reductase family 1 member C2): involved in, IDA (occurs in epithelial cell of prostate) PMID:18508192
- ANKRD13C (ankyrin repeat domain 13C): involved in, IDA PMID:20959461
- AKR1C3 (aldo-keto reductase family 1 member C3): involved in, IDA (occurs in epithelial cell of prostate) PMID:18508192
